Phenotype: increased protein localization to cell periphery during nitrogen starvation
Species: Schizosaccharomyces pombe
Database: PomBase single-locus phenotype annotations
Description: A cell phenotype in which the localization of a protein to the cell periphery is increased when the cell is subject to nitrogen starvation.
Identifier: FYPO:0006535
Synonyms: increased protein localisation to cell periphery during nitrogen starvation; increased protein localization to cell periphery during nitrogen depletion; increased protein localization to cell periphery during nitrogen deprivation
Parent terms: is a abnormal protein localization to cell periphery

Genes whose perturbation gives this phenotype (1):
- ras1 (GTPase Ras1): ras1-Q66L (amino_acid_mutation, Not assayed or wild type, Other) PMID:24147005
